GO term: galactosylceramide biosynthetic process
Species: Macaca mulatta
Database: Gene Ontology annotations
Description: The chemical reactions and pathways resulting in the formation of galactosylceramides, any composed of a ceramide backbone covalently linked to a galactose. The galactose can be sulfated or further elongated with one more monosaccharide often a sialic acid.
Identifier: GO:0006682
Synonyms: gala-series glycosphingolipid biosynthesis; galactosylceramide anabolism; galactosylceramide biosynthesis; galactosylceramide formation; galactosylceramide synthesis
Parent terms: is a galactosylceramide metabolic process; is a glycosphingolipid biosynthetic process; is a galactolipid biosynthetic process; is a ceramide biosynthetic process
Aspect: biological process
Evidence codes: IBA biological aspect of ancestor; IEA electronic annotation

Genes annotated directly (3):
- FA2H (fatty acid 2-hydroxylase): involved in, IEA
- GAL3ST1 (galactose-3-O-sulfotransferase 1): involved in, IBA
- UGT8 (UDP glycosyltransferase 8): involved in, IBA
